Organism: Sus scrofa
Source: Gene Ontology annotations
Aspect: molecular function
Evidence codes: IBA biological aspect of ancestor; IEA electronic annotation

Genes annotated directly (1):
- GNE (glucosamine (UDP-N-acetyl)-2-epimerase/N-acetylmannosamine kinase): enables, IBA; IEA

GO term: UDP-N-acetylglucosamine 2-epimerase activity
Catalysis of the reaction: UDP-N-acetyl-D-glucosamine = UDP-N-acetyl-D-mannosamine.
Identifier: GO:0008761
Parent terms: is a racemase and epimerase activity, acting on carbohydrates and derivatives
